microRNA set: negative regulation of lipid catabolic process
Species: Homo sapiens
Database: miEAA, miRPathDB GO Biological process mature

microRNAs (6):
- hsa-miR-126-3p
- hsa-miR-148b-3p
- hsa-miR-206
- hsa-miR-34a-5p
- hsa-miR-4638-3p
- hsa-miR-708-5p
